Organism: Mus musculus
Source: Alliance of Genome Resources curated wild-type expression
Aspect: anatomical structure

Genes expressed here (26):
- Osr2 (odd-skipped related 2): (TS21, RNA in situ)
- Dlx6os1 (distal-less homeobox 6, opposite strand 1): (TS21, RNA in situ)
- Sostdc1 (sclerostin domain containing 1): (TS21, RNA in situ)
- Dlx1 (distal-less homeobox 1): (TS21, RNA in situ)
- Shox2 (SHOX homeobox 2): (TS21, RNA in situ)
- Smoc2 (SPARC related modular calcium binding 2): (TS21, RNA in situ)
- Hs3st3b1 (heparan sulfate (glucosamine) 3-O-sulfotransferase 3B1): (TS21, RNA in situ)
- Lef1 (lymphoid enhancer binding factor 1): (TS21, RNA in situ)
- Hoxb13 (homeobox B13): (TS21, RNA in situ)
- Frzb (frizzled-related protein): (TS21, RNA in situ)
- Dsg2 (desmoglein 2): (TS21, RNA in situ)
- Kcnk1 (potassium channel, subfamily K, member 1): (TS21, RNA in situ)
- Krt6a (keratin 6A): (TS21, RNA in situ)
- Wif1 (Wnt inhibitory factor 1): (TS21, RNA in situ)
- Mybpc1 (myosin binding protein C, slow-type): (TS21, RNA in situ)
- Wnt7a (WNT family member 7A): (TS21, RNA in situ)
- Prdm1 (PR domain containing 1, with ZNF domain): (TS21, RNA in situ)
- Dsc3 (desmocollin 3): (TS21, RNA in situ)
- Serpinb3b (serine (or cysteine) peptidase inhibitor, clade B (ovalbumin), member 3B): (TS21, RNA in situ)
- Cxcl14 (C-X-C motif chemokine ligand 14): (TS21, RNA in situ)
- Apcdd1 (adenomatosis polyposis coli down-regulated 1): (TS21, RNA in situ)
- Tspan12 (tetraspanin 12): (TS21, RNA in situ)
- Col17a1 (collagen, type XVII, alpha 1): (TS21, RNA in situ)
- Krt15 (keratin 15): (TS21, RNA in situ)
- Igfbp2 (insulin-like growth factor binding protein 2): (TS21, RNA in situ)
- Gja1 (gap junction protein, alpha 1): (TS21, RNA in situ)

Structure: proximal genital tubercle of female
Identifier: EMAPA:31506
Parent terms: is a proximal genital tubercle; part of genital tubercle of female
Child terms with annotated genes: mesenchyme of proximal genital tubercle of female (14); skin of proximal genital tubercle of female (12)
